Organism: Homo sapiens
Source: miEAA, miRTarBase mature

microRNAs (23):
hsa-miR-1278, hsa-miR-136-5p, hsa-miR-139-3p, hsa-miR-147a, hsa-miR-3183, hsa-miR-3622b-5p, hsa-miR-3664-3p, hsa-miR-3909, hsa-miR-3911, hsa-miR-4304, hsa-miR-4436a, hsa-miR-4723-3p, hsa-miR-4734, hsa-miR-5000-3p, hsa-miR-549a-3p, hsa-miR-581, hsa-miR-644a, hsa-miR-6769b-3p, hsa-miR-6818-5p, hsa-miR-6820-5p, hsa-miR-6852-3p, hsa-miR-7111-3p, hsa-miR-7847-3p

microRNA set: URGCP-MRPS24
